# beta-mannosidosis

Organism: Homo sapiens
Source: GenCC gene-disease validity submissions

Genes (1):
- MANBA (mannosidase beta): strong (autosomal recessive, Ambry Genetics); definitive (autosomal recessive, ClinGen) PMID:8921369 PMID:9384606; strong (autosomal recessive, Genomics England PanelApp); strong (autosomal recessive, Labcorp Genetics (formerly Invitae)) PMID:9384606 PMID:12468273; 3 more

Identifier: MONDO:0009562
